# PMC8329233-41598 2021 95122 MOESM10 ESM.xlsx-Periphery - Late VS Normal-Periphery Late AMD VS Normal Up-Regulated Genes Retained For Pathway Analysis

Organism: Homo sapiens
Source: Enrichr library Rummagene signatures
Set type: gene sets mined from supplementary tables of open-access papers
Resource: https://rummagene.com/

Labelled up (468):
ABCG2, ACADL, ACKR3, ACTA1, ACTG2, ADCY3, ADD2, ADRB2, AHNAK, AHR, AKR1B10, AKR1B15, ALDH1A1, ALDH1B1, ALDH1L2, ANG, ANGPT1, ANGPTL7, ANPEP, ANXA1, ANXA2, ANXA2P2, ANXA9, AOX1, APBA1,
APOB, APOL1, APOL2, APOL3, APOL4, AQP1, AQP9, AR, ARAP2, ASB14, ATP6V1C2, BCL11B, BDNF, BGN, BOLA2, BOLA2B, C1QA, C1QB, C1QC, C1S, C2, C7, CALCRL, CALD1, CBR3,
CCDC73, CCL4, CCL4L1, CCL4L2, CCN2, CCN5, CCR1, CCR2, CD109, CD200R1, CD200R1L, CD209, CD274, CD34, CD36, CD53, CD69, CD8A, CDCP1, CFD, CLEC14A, CLEC3B, CLSTN2, CNN1, COL12A1,
COL13A1, COL14A1, COL15A1, COL1A1, COL6A2, COL6A3, COLGALT2, CPLX1, CPS1, CRHBP, CSF1, CSRP1, CTHRC1, CXCR2, CYP3A5, CYP4X1, CYTIP, CYTL1, DAPP1, DCT, DDIT4L, DES, DLC1, DMTN, DOCK2,
DOK2, DSE, DTX3L, DUOX1, DYSF, EBF1, EBF2, EDA, EDARADD, EDNRA, ELMO1, EMILIN1, ENG, ENPP1, ENTPD3, ETS1, EYA1, F2R, F5, FABP3, FABP4, FAM114A1, FAT4, FBLN1, FBLN2,
FBXO40, FCER1G, FCGR2A, FCGR3A, FCGR3B, FGD5, FGF10, FGF12, FGL2, FHDC1, FIBIN, FLT4, FMO1, FMO2, FMO5, FMOD, FN1, FOLR2, FOLR3, FOXC2, FOXF2, FOXL1, FOXL2, FPR2, FPR3,
FRK, FST, FZD1, GABRE, GALNT15, GAPDHS, GAPT, GAS2L3, GATA2, GBGT1, GBP1, GBP2, GBP3, GCNT1, GCNT4, GGT5, GHR, GIMAP1, GIMAP4, GIMAP5, GIMAP6, GIMAP7, GIMAP8, GJA5, GLRX,
GNB4, GNG10, GPR161, GPR20, GPSM3, GPX8, H2AC12, H2BC11, H3C13, H3C14, H3C15, H4C1, H4C11, H4C12, H4C13, H4C14, H4C15, H4C16, H4C2, H4C3, H4C4, H4C5, H4C6, H4C8, H4C9,
HAS2, HCAR1, HECA, HECW2, HHIP, HPGD, HPGDS, HPSE, HRH1, HS3ST5, HS6ST3, HSD11B1, HSPA2, HTATIP2, HTR1B, HTR2B, IBSP, IFI44, IFIH1, IGFBP2, IGFBP3, IGFBP7, IHH, IKBKE, IKZF1,
IKZF3, IL1B, IL1RN, IL22RA1, INPP5D, IRAG1, IRF4, IRS1, IRX1, IRX2, IRX3, ISLR2, ITGA1, ITGAL, ITGB3, JAKMIP2, JPH2, KCNA2, KCNJ15, KCNJ16, KCNJ3, KCNK12, KCNQ3, KCNQ5, KCTD12,
KLB, KLF4, KLF5, KLF7, KLF8, KLHL30, KLRB1, KNCN, LACC1, LAMA4, LAMB1, LAMC1, LAPTM5, LAX1, LCP2, LGI2, LHFPL5, LNX1, LPAR1, LPL, LPP, LRRC3B, LRRC8C, LTBP1, LTF,
LUZP1, LY9, LY96, LYVE1, MCOLN3, MCTP1, MEOX2, MFSD6, MLANA, MLPH, MMACHC, MME, MMRN1, MNDA, MSX2, MTHFD2, MYADM, MYL1, MYL10, MYOC, MYOCD, MYOT, MYOZ2, MYOZ3, NEFH,
NEFM, NEURL1B, NEXN, NFE2L3, NLRC4, NMI, NMNAT2, NOTO, NPR3, NPY5R, NR2F2, NRP2, OLFML3, OMD, OPN3, OR2W3, OSMR, OSR2, P2RX7, P2RY12, P2RY14, PALM3, PARP14, PCDH12, PDE4C,
PDE5A, PDGFRB, PDK4, PEAR1, PENK, PERM1, PGAP4, PIEZO2, PIK3CD, PIK3CG, PKN3, PLA2G4A, PLAC8, PLAGL1, PLAT, PLEK, PLLP, PLXND1, POU4F2, PPARG, PPP1R14A, PRG4, PRKG2, PRLR, PRPH,
PRRG4, PRRX2, PRUNE2, PTGER4, PTGES, PTGIS, PTH1R, PTHLH, PTPN3, PTPRC, PTX3, PYHIN1, QRFPR, RASEF, RASL11A, RASSF5, RBM24, RBPMS, RERG, RGS7BP, RPL39, RSPO3, RUNX3, S100A11, S100A4,
SCARA5, SCN1A, SELL, SEMA3D, SEMA3G, SERPINE2, SGCA, SGCD, SHE, SHH, SHOX2, SLAMF6, SLAMF8, SLC19A3, SLC25A43, SLC66A3, SLC6A17, SLCO4C1, SLPI, SNAI2, SNX16, SNX9, SOD3, SP100, SPARCL1,
SPTA1, ST14, ST3GAL6, ST6GAL1, ST8SIA4, STAB1, STEAP1, STEAP1B, STING1, STK17B, STK32A, STMN2, SUSD5, SYNC, SYNPO2, SYT2, TAL1, TBC1D8B, TBX1, TBX15, TBX18, TFAP2D, TFEC, TGFB1I1, TGFBI,
TGFBR3, THBS2, THEMIS, THPO, TIMP4, TIPE2, TLR1, TLR2, TLR4, TLR5, TLR8, TMEM119, TMEM140, TMEM151B, TMEM229A, TMEM51, TMEM65, TNFRSF10A, TNFRSF10B, TNFRSF10C, TNFRSF10D, TNFRSF11B, TNFRSF21, TNFSF10, TNFSF15,
TNXA, TNXB, TP63, TPBG, TRAF3IP3, TRIM6, TXLNB, TXNIP, TYR, UBE2E2, UCHL1, UGT8, UTRN, VCAN, WNT5A, WNT9A, XAF1, XIRP2

Study: PMC8329233
